Organism: Homo sapiens
Source: DSigDB
Evidence: text mining of abstracts

Genes named with it (7):
- TNF (tumor necrosis factor): PMID 23338711, 21771746, 19955489, 19795377, 19795377
- SLC25A20 (solute carrier family 25 member 20): PMID 22197915, 20381593, 23625379, 19936715, 19655318, 22155612
- GHSR (growth hormone secretagogue receptor): PMID 21163280, 23166710, 23166710, 23831084, 23831084, 20933579
- SLC6A3 (solute carrier family 6 member 3): PMID 20732972, 23500668, 23999947, 22028683, 21733642, 22809709
- CCL28 (C-C motif chemokine ligand 28): PMID 22773025, 22104294, 23500668, 22036617, 21765369
- POMC (proopiomelanocortin): PMID 21396990, 22705101, 22483037, 24755994, 22182462
- ACHE (acetylcholinesterase (Yt blood group)): PMID 22342742, 24854235, 20338223, 21771746, 22524989, 24086337

Compound: mecamylamine
